Organism: Xenopus tropicalis
Source: Gene Ontology annotations
Aspect: biological process
Evidence codes: IEA electronic annotation; ISS sequence or structural similarity

Genes annotated directly (2):
- ran (RAN, member RAS oncogene family): acts upstream of or within, ISS
- snupn (snurportin 1): acts upstream of or within, IEA

GO term: snRNA import into nucleus
The directed movement of snRNA, small nuclear ribonucleic acid into the nucleus.
Identifier: GO:0061015
Parent terms: is a RNA import into nucleus; is a snRNA transport
